GO term: regulation of microtubule depolymerization
Species: Rattus norvegicus
Database: Gene Ontology annotations
Description: Any process that modulates the frequency, rate or extent of microtubule depolymerization.
Identifier: GO:0031114
Synonyms: regulation of microtubule disassembly
Parent terms: is a regulation of microtubule polymerization or depolymerization; is a regulation of protein depolymerization; is a regulation of supramolecular fiber organization
Regulates: regulates microtubule depolymerization
Child terms with annotated genes: negative regulation of microtubule depolymerization (36); positive regulation of microtubule depolymerization (6)
Aspect: biological process
Evidence codes: IBA biological aspect of ancestor; IEA electronic annotation; ISO sequence orthology

Genes annotated directly (4):
- Kif21a (kinesin family member 21A): involved in, IEA; ISO
- Map1a (microtubule-associated protein 1A): involved in, IBA
- Map1b (microtubule-associated protein 1B): involved in, IBA
- Map1s (microtubule-associated protein 1S): involved in, IBA

Further genes annotated to more specific terms (38):
- Arhgef2 (Rho/Rac guanine nucleotide exchange factor 2)
- Taok1 (TAO kinase 1)
- Ttbk2 (tau tubulin kinase 2)
- Diaph3 (diaphanous-related formin 3)
- Atxn7 (ataxin 7)
- Apc (APC regulator of WNT signaling pathway)
- Fgf13 (fibroblast growth factor 13)
- Mid1 (midline 1)
- Trim54 (tripartite motif-containing 54)
- Nav3 (neuron navigator 3)
- Wdr47 (WD repeat domain 47)
- Cib1 (calcium and integrin binding 1)
- Camsap1 (calmodulin regulated spectrin-associated protein 1)
- Camsap2 (calmodulin regulated spectrin-associated protein family, member 2)
- Gas2l1 (growth arrest-specific 2 like 1)
- Ckap2l (cytoskeleton associated protein 2-like)
- Htr1a (5-hydroxytryptamine receptor 1A)
- Katnb1 (katanin regulatory subunit B1)
- Hdgfl3 (HDGF like 3)
- Ccdc88c (coiled-coil and HOOK domain protein 88C)
- Map6d1 (MAP6 domain containing 1)
- Hdac6 (histone deacetylase 6)
- Specc1l (sperm antigen with calponin homology and coiled-coil domains 1-like)
- Aurkb (aurora kinase B)
- Bbof1 (basal body orientation factor 1)
- Spast (spastin)
- Clip2 (CAP-GLY domain containing linker protein 2)
- Clasp1 (cytoplasmic linker associated protein 1)
- Gas2l2 (growth arrest-specific 2 like 2)
- Trpv4 (transient receptor potential cation channel, subfamily V, member 4)
- Clasp2 (cytoplasmic linker associated protein 2)
- Spef1 (sperm flagellar and cilia associated 1)
- Bmerb1 (bMERB domain containing 1)
- Stmn2 (stathmin 2)
- Eml4 (EMAP like 4)
- Tpx2 (TPX2, microtubule nucleation factor)
- Mid1ip1 (MID1 interacting protein 1)
- Ckap2 (cytoskeleton associated protein 2)
